Disease: dilated cardiomyopathy 1H
Species: Danio rerio
Database: Alliance of Genome Resources disease annotations
Description: A dilated cardiomyopathy that has material basis in variation in the chromosome region 2q14-q22.
Identifier: DOID:0110429
Synonyms: CMD1H; dilated cardiomyopathy with conduction defect
Parent terms: is a monogenic disease; is a dilated cardiomyopathy
Evidence codes: IEA electronic annotation

Associated genes (18):
- adrb3a (adrenoceptor beta 3a): implicated via orthology, IEA based on ADRB3 (Hsa)
- mhc2dcb (major histocompatibility complex class II DCB gene): implicated via orthology, IEA based on HLA-DQB1 (Hsa)
- mhc2dab (major histocompatibility complex class II DAB gene): implicated via orthology, IEA based on HLA-DQB1 (Hsa)
- mhc2dbb (major histocompatibility complex class II DBB gene): implicated via orthology, IEA based on HLA-DQB1 (Hsa)
- tnfb (tumor necrosis factor b (TNF superfamily, member 2)): marker via orthology, IEA based on TNF (Hsa)
- trpc5b (transient receptor potential cation channel, subfamily C, member 5b): marker via orthology, IEA based on TRPC5 (Hsa)
- slc25a4 (solute carrier family 25 member 4): implicated via orthology, IEA based on SLC25A4 (Hsa)
- mhc2dga (major histocompatibility complex class II DGA gene): implicated via orthology, IEA based on HLA-DQA1 (Hsa)
- mhc2daa (major histocompatibility complex class II DAA gene): implicated via orthology, IEA based on HLA-DQA1 (Hsa)
- mhc2dgb (major histocompatibility complex class II DGB gene): implicated via orthology, IEA based on HLA-DQB1 (Hsa)
- trpc5a (transient receptor potential cation channel, subfamily C, member 5a): marker via orthology, IEA based on TRPC5 (Hsa)
- zgc:123107 (zgc:123107): implicated via orthology, IEA based on HLA-DQA1 (Hsa)
- cyp11c1 (cytochrome P450, family 11, subfamily C, polypeptide 1): implicated via orthology, IEA based on CYP11B2 (Hsa)
- adrb3b (adrenoceptor beta 3b): implicated via orthology, IEA based on ADRB3 (Hsa)
- mhc2d8.45b1 (major histocompatibility complex class II d8.45b1): implicated via orthology, IEA based on HLA-DQB1 (Hsa)
- tnfa (tumor necrosis factor a (TNF superfamily, member 2)): marker via orthology, IEA based on TNF (Hsa)
- si:busm1-194e12.8 (si:busm1-194e12.8): implicated via orthology, IEA based on HLA-DQA1 (Hsa)
- aifm1 (apoptosis inducing factor mitochondria associated 1): marker via orthology, IEA based on AIFM1 (Hsa)
